GO term: interleukin-10 receptor binding
Species: Homo sapiens
Database: Gene Ontology annotations
Description: Binding to an interleukin-10 receptor.
Identifier: GO:0005141
Parent terms: is a cytokine receptor binding; is a growth factor receptor binding
Aspect: molecular function
Evidence codes: IDA direct assay; IEA electronic annotation; NAS non-traceable author statement

Genes annotated directly (1):
- IL10 (interleukin 10): enables, NAS PMID:1847510; IEA

Complexes and other annotated entities (1):
- Interleukin-10 complex: enables, IDA PMID:33737461
